Relations of Homo sapiens PRSS46P in curated interaction databases, through Pathway Commons

PRSS46P interacts with PRSS50 (BioGRID) [PMID 26186194, 28514442, 33961781].